Organism: Homo sapiens
Source: ChEA3 tissue library, other lower GI
Content: genes co-expressed with the factor in samples of this tissue

Co-expressed genes (300):
CERS5, KCTD19, RP11-462L8.2, LEPROTL1, ZNF7, IGHVII-30-43, AC007163.1, AC009948.7, TMEM239, BOLA2P3, FAM161A, RP11-487I5.4, GLB1L, H1-8, CD300E, AL137860.1, CMB9-22P13.1, TCTN1, PTGES3L, RPS26P52, ZBTB8A, PRKACG, RP11-129B9.1, ODAD3, CEP41,
PRSS44P, PRAM1, DDX19A, SAG, ZNF99, TRAPPC2P2, ZNF859P, AC004461.4, ARL11, RP13-926M18.1, CH17-60O17.11, IGHVII-44-2D, AC019178.2, OFD1P11Y, RP11-566K19.9, OR2D3, OR4F5, VENTXP3, PCDHGB8P, AC007679.1, ABHD17AP4, RP11-428G5.1, RP11-748H22.1, IL36R, RP11-366M4.17,
MAGEA10, THUMPD2, XPNPEP3, TRAPPC2, TTF1, TSLIG3C, KCNJ6, CTB-159G17.4, EIF3EP2, RP11-569D9.5, ELAVL1, DPPA4, RP11-30B1.1, AC010287.1, ATCAY, WDR31, SDCCAG8, RNF216P1, RP11-44D5.1, DAP3P2, RP11-359I18.1, KCNJ5, LDHBP1, MTO1, ABHD1,
IRAK1BP1, RPSAP11, APELA, PHF20, RRP15, RAPSN, RNFT2, RP11-354K4.1, TMEM185AP1, PHAX, RP11-696L21.2, RPL32P34, RP5-928E24.4, MED19, RP11-720N19.1, RPL3P11, THOC5, RPL4P1, IFT22, GFOD2, RPL34P31, ZC3H13, LST1, LSG1, OR8S1,
IMMP1L, CERS1, CCDC177, ZNF169, SPATS2, RP11-154D6.2, EEF1DP6, RPL26P19, NMT2, MGC2752, ABC7-42404400C24.1, KIN, APTX, ARMC9, RP11-162A23.5, AC055733.1, NUDT19, GUSBP5, CNN2P4, CALN1, KB-1027C11.4, ENO1P3, RPAIN, TBCCD1, ATRIP,
GS1-594A7.5, RPL5P13, PABPC1P1, STAG3L2, RP11-480G7.2, CRX, ZNF324, ZNF677, LCMT1, RAD51D, CFAP73, RP11-467L19.8, KLHDC4, SLC9B1, HNRNPA1P3, PLEKHD1, CA5A, RP11-617J18.1, POLK, ZNF74, ADSS1, RP11-214N15.5, P2RX3, FAM131A, ALOX12P2,
AVP, COG8, DDX28, UBE2NL, CCDC34, NMNAT1, SFI1, MITD1, GABPB2, HTR1DP1, ALG1L11P, EEF1A1P17, USP42, SLC16A11, MTRFR, AC006335.11, PLK5, RPL18AP7, CTD-3105H18.14, FBXW4P1, SRGAP1, RPL35P3, OTUD6A, FLG2, GPC2,
HINFP, SKA2P1, RPL21P4, LRRC69, GTF2IRD2, IQCK, STK24P1, RPGRIP1L, DNAJC2, AC243945.1, AC016142.1, AC104981.1, AL133335.1, POM121L6P, MRNIP, NIP7, AKR1B1, RTF1, ZSWIM1, AGER, HNRNPLP2, RHNO1, UTP11, CEP19, P2RX6,
SAMD15, USE1, STK10, AC011380.8, SDR16C6P, RP11-566K19.12, ELOC, RP11-40H20.5, AC016712.1, P3H4, TCEANC2, RPLP0P2, RP11-333A23.2, RP11-108M12.2, EFCAB12, CDPF1, GBP1P1, AL590762.6, CNPY2, MTND4P32, RPS27AP1, ADAM3A, SCLY, ZBTB8B, AC079781.8,
ZDHHC24, PDILT, RASL10B, RP9P, RP11-627K11.1, PRPF40B, NKAP, LRRFIP1P1, RGS12, AKNAD1, RPL7AP8, RP3-499B10.3, DHDDS, SETD6, RPL5P26, ATF4P1, ATF4P2, C15orf40, KB-1582A10.1, LYRM4, MINAR2, NUBPL, RPL22P19, KNOP1, ARHGEF4,
EMC3, RPS2P32, DHODH, PCDHB9, ACOT9, ZCCHC10, SLC25A41, CLN3, CRIPTO3, PEAK3, RP11-175E9.2, SPRED3, FLJ42102, CCL16, TCF23, GJB7, RP11-346C16.4, RFX4, SLC27A5, CFAP36, SLC36A2, TEX29, IFT20, KNSTRN, PCDHA6,
TMEM192, MLH1, AGBL5, CEACAM22P, CFAP68, CAMK1, RPS6P20, TSTD2, BRD9, FAM209A, MTCO2P19, PPOX, AP3S2, BLOC1S3, RP11-16E18.1, ZNF544, RSBN1, AP4S1, CCDC74BP1, SREK1IP1, GOLGA2P6, CEP89, CYP20A1, MPLKIP, HSPE1P10

Transcription factor: ZSCAN22 (zinc finger and SCAN domain containing 22)
